# familial adult myoclonic epilepsy 1

Organism: Homo sapiens
Source: Rat Genome Database disease ontology annotations
Evidence codes: EXP inferred from experiment; IAGP association of genotype and phenotype

A familial adult myoclonic epilepsy that has material basis in a heterozygous 5-bp repeat expansion in the SAMD12 gene on chromosome 8q24.11-q24.12.

Genes annotated directly (1):
- SAMD12 (sterile alpha motif domain containing 12): EXP from CTD; IAGP from ClinVar; IAGP from OMIM; 1 more

Identifier: DOID:0111690
Synonyms: BAFME1; benign adult familial myoclonic epilepsy 1; benign adult familial myoclonic epilepsy, type 1; FAME1; familial cortical myoclonic tremor and epilepsy 1; familial cortical myoclonic tremor with epilepsy
Parent terms: is a autosomal dominant disease; is a familial adult myoclonic epilepsy
